# decreased endodeoxyribonuclease activity

Organism: Schizosaccharomyces pombe
Source: PomBase single-locus phenotype annotations

A molecular function phenotype in which the observed rate of an endodeoxyribonuclease activity is decreased.

Genes whose perturbation gives this phenotype (2):
- pnu1 (endodeoxyribonuclease Pnu1): end1-458 (unknown, Not assayed or wild type, Enzyme assay data) PMID:6090122; end1-379 (unknown, Not assayed or wild type, Enzyme assay data) PMID:6090122
- slx4 (structure-specific endonuclease subunit Slx4): slx4delta (deletion, Enzyme assay data) PMID:14528010

Identifier: FYPO:0002037
Synonyms: reduced endodeoxyribonuclease activity
Parent terms: is a decreased catalytic activity; is a abnormal endodeoxyribonuclease activity
